# U2AF complex

Organism: Mus musculus
Source: Gene Ontology annotations
Aspect: cellular component
Evidence codes: IBA biological aspect of ancestor; IDA direct assay; IEA electronic annotation; ISO sequence orthology

A heterodimeric protein complex consisting of conserved large and small U2AF subunits that contributes to spliceosomal RNA splicing by binding to consensus sequences at the 3' splice site. U2AF is required to stabilize the association of the U2 snRNP with the branch point.

Genes annotated directly (7):
- Pdcd7 (programmed cell death 7): part of, IDA PMID:33660780
- Sf1 (splicing factor 1): part of, IEA; ISO
- U2af1 (U2 small nuclear ribonucleoprotein auxiliary factor (U2AF) 1): part of, IEA; IBA; ISO
- U2af1l4 (U2 small nuclear RNA auxiliary factor 1-like 4): part of, IEA; IBA
- U2af2 (U2 small nuclear ribonucleoprotein auxiliary factor (U2AF) 2): part of, IBA; ISO
- Zrsr2 (zinc finger (CCCH type), RNA binding motif and serine/arginine rich 2): part of, IEA; IBA
- Zrsr2-ps1 (zinc finger (CCCH type), RNA binding motif and serine/arginine rich 2, pseudogene 1): part of, IEA; IBA

Identifier: GO:0089701
Synonyms: U2 accessory factor; U2AF
Parent terms: is a nuclear protein-containing complex
